Compound: loratadine
Species: Homo sapiens
Database: DSigDB
Evidence: approved drug, PubChem bioassay activity

Targets (23):
- CYP2D6 (cytochrome P450 family 2 subfamily D member 6 (gene/pseudogene)): Potency 31.6228 uM
- CACNA1H (calcium voltage-gated channel subunit alpha1 H)
- PPARD (peroxisome proliferator activated receptor delta): Ratio Potency (uM) 59.3239 uM
- HRH1 (histamine receptor H1): IC50 0.17 uM; IC50 0.29 uM; Ki 0.414 uM
- NPSR1 (neuropeptide S receptor 1): Potency 7.9433 uM; Potency 12.5893 uM
- TDP1 (tyrosyl-DNA phosphodiesterase 1): Potency 2.6609 uM; Potency 11.8856 uM; Potency 12.9953 uM; Potency 14.9631 uM
- KCNH2 (potassium voltage-gated channel subfamily H member 2): IC50 0.16982 uM; IC50 0.173 uM; IC50 0.17378 uM; IC50 39.0866 uM
- GMNN (geminin DNA replication inhibitor): Potency 23.1093 uM
- HIF1A (hypoxia inducible factor 1 subunit alpha): Potency 15.8489 uM
- NR1H4 (nuclear receptor subfamily 1 group H member 4): IC50 3.07 uM
- HTR2B (5-hydroxytryptamine receptor 2B): IC50 0.245 uM
- PPARG (peroxisome proliferator activated receptor gamma): Potency 13.3322 uM
- AR (androgen receptor): Potency 17.3739 uM; AR Potency (uM) 27.644 uM; Potency 61.1306 uM
- TSHR (thyroid stimulating hormone receptor): Potency 39.8107 uM
- MAPK1 (mitogen-activated protein kinase 1): Potency 19.9526 uM
- CYP2C19 (cytochrome P450 family 2 subfamily C member 19): IC50 0.016 uM; Potency 0.3981 uM
- PHOSPHO1 (phosphoethanolamine/phosphocholine phosphatase 1)
- NFE2L2 (NFE2 like bZIP transcription factor 2): Ratio Potency (uM) 6.18824 uM; Ratio Potency (uM) 6.60073 uM
- NR1I2 (nuclear receptor subfamily 1 group I member 2): EC50 3.0 uM
- DRD3 (dopamine receptor D3)
- CYP2C9 (cytochrome P450 family 2 subfamily C member 9): Potency 15.8489 uM
- ESR1 (estrogen receptor 1): Ratio Potency (uM) 22.5767 uM; Potency 26.8325 uM; Potency 61.1306 uM; ER Potency (uM) 61.1306 uM
- TP53 (tumor protein p53): Ratio Potency (uM) 23.7101 uM; Potency 23.7101 uM; Potency 61.1306 uM; Ratio Potency (uM) 66.0073 uM
